Saul-Wilson syndrome
Drosophila melanogaster, Alliance of Genome Resources disease annotations

A bone development disease characterized by early developmental delay primarily involving speech, distinct facial features, short stature, brachydactyly, clubfoot deformities, cataracts, and microcephaly that has material basis in heterozygous mutation in the COG4 gene on chromosome 16q22.1.

Identifier: DOID:0111673
Synonyms: MICROCEPHALIC OSTEODYSPLASTIC DYSPLASIA; microcephalic osteodysplastic dysplasia, Saul-Wilson type; SWILS
Parent terms: is a autosomal dominant disease; is a osteochondrodysplasia
Evidence codes: IEA electronic annotation

Associated genes (1):
- Cog4 (Component of oligomeric golgi complex 4): implicated via orthology, IEA based on COG4 (Hsa), cog4 (Dre), cogc-4 (Cel)
